2,3-diketo-5-methylthiopentyl-1-phosphate enolase activity
Pseudomonas aeruginosa PAO1, Gene Ontology annotations

Catalysis of the reaction: 2,3-diketo-5-methylthiopentyl-1-phosphate = H+ + 2-hydroxy 3-keto-5-methylthiopentenyl-1-phosphate. 2,3-diketo-5-methylthiopentyl-1-phosphate is also known as DK-MTP-1-P, and 2-hydroxy 3-keto-5-methylthiopentenyl-1-phosphate as HK-MTPenyl-1-P.

Identifier: GO:0043715
Synonyms: DK-MTP-1-P enolase activity
Parent terms: is a intramolecular oxidoreductase activity, interconverting keto- and enol-groups
Aspect: molecular function
Evidence codes: IEA electronic annotation

Genes annotated directly (1):
- mtnC: enables, IEA
